Phenotype: replicative lifespan: decreased (withaferin A)
Species: Saccharomyces cerevisiae S288C
Database: Saccharomyces Genome Database phenotype annotations
Parent terms: is a replicative lifespan: decreased

Genes whose perturbation gives this phenotype (1):
- PTP1 (tyrosine protein phosphatase PTP1): null, classical genetics, replicative lifespan extension resulting from withaferin A treatment is completely abolished in the  PMID:39872740
